Organism: Homo sapiens
Source: miEAA, GO Annotations indirect mature

microRNAs (243):
hsa-let-7b-5p, hsa-miR-103a-3p, hsa-miR-106a-5p, hsa-miR-106b-5p, hsa-miR-1206, hsa-miR-1224-3p, hsa-miR-1227-3p, hsa-miR-1234-3p, hsa-miR-124-3p, hsa-miR-1247-3p, hsa-miR-1271-3p, hsa-miR-1273h-5p, hsa-miR-1281, hsa-miR-1285-3p, hsa-miR-1288-5p, hsa-miR-1297, hsa-miR-1298-3p, hsa-miR-1304-3p, hsa-miR-1343-3p, hsa-miR-142-5p, hsa-miR-149-3p, hsa-miR-150-5p, hsa-miR-15a-5p, hsa-miR-15b-5p, hsa-miR-16-5p,
hsa-miR-17-5p, hsa-miR-1827, hsa-miR-186-3p, hsa-miR-186-5p, hsa-miR-18a-3p, hsa-miR-1910-3p, hsa-miR-1911-3p, hsa-miR-1913, hsa-miR-192-5p, hsa-miR-193b-3p, hsa-miR-195-5p, hsa-miR-196a-3p, hsa-miR-196a-5p, hsa-miR-20a-3p, hsa-miR-20a-5p, hsa-miR-20b-5p, hsa-miR-214-5p, hsa-miR-215-5p, hsa-miR-217-5p, hsa-miR-221-5p, hsa-miR-222-3p, hsa-miR-2276-3p, hsa-miR-23a-5p, hsa-miR-23b-5p, hsa-miR-2467-3p,
hsa-miR-26a-5p, hsa-miR-26b-5p, hsa-miR-302a-3p, hsa-miR-302b-3p, hsa-miR-302c-3p, hsa-miR-302d-3p, hsa-miR-302e, hsa-miR-30b-3p, hsa-miR-30c-1-3p, hsa-miR-30c-2-3p, hsa-miR-3122, hsa-miR-3160-5p, hsa-miR-3176, hsa-miR-3187-3p, hsa-miR-3187-5p, hsa-miR-3190-5p, hsa-miR-320a-3p, hsa-miR-323a-5p, hsa-miR-324-3p, hsa-miR-340-5p, hsa-miR-34b-3p, hsa-miR-3609, hsa-miR-3612, hsa-miR-3613-3p, hsa-miR-3614-5p,
hsa-miR-3663-5p, hsa-miR-3689a-3p, hsa-miR-3689b-3p, hsa-miR-3689c, hsa-miR-372-3p, hsa-miR-373-3p, hsa-miR-377-5p, hsa-miR-378a-3p, hsa-miR-378a-5p, hsa-miR-378b, hsa-miR-378c, hsa-miR-378d, hsa-miR-378e, hsa-miR-378f, hsa-miR-378h, hsa-miR-378i, hsa-miR-3913-5p, hsa-miR-3922-3p, hsa-miR-3929, hsa-miR-410-3p, hsa-miR-422a, hsa-miR-424-5p, hsa-miR-4252, hsa-miR-4257, hsa-miR-4300,
hsa-miR-433-3p, hsa-miR-4433a-3p, hsa-miR-4435, hsa-miR-4438, hsa-miR-4465, hsa-miR-4468, hsa-miR-4478, hsa-miR-450a-1-3p, hsa-miR-4514, hsa-miR-455-3p, hsa-miR-4645-3p, hsa-miR-4645-5p, hsa-miR-4649-3p, hsa-miR-4659a-3p, hsa-miR-4659b-3p, hsa-miR-4666a-3p, hsa-miR-4673, hsa-miR-4684-5p, hsa-miR-4692, hsa-miR-4701-5p, hsa-miR-4722-5p, hsa-miR-4728-5p, hsa-miR-4755-3p, hsa-miR-4768-3p, hsa-miR-4773,
hsa-miR-4781-3p, hsa-miR-4786-5p, hsa-miR-4793-3p, hsa-miR-4796-3p, hsa-miR-485-5p, hsa-miR-497-5p, hsa-miR-506-5p, hsa-miR-508-5p, hsa-miR-514a-3p, hsa-miR-514b-3p, hsa-miR-5189-5p, hsa-miR-519d-3p, hsa-miR-520a-3p, hsa-miR-520b-3p, hsa-miR-520c-3p, hsa-miR-520d-3p, hsa-miR-520e-3p, hsa-miR-520g-3p, hsa-miR-520h, hsa-miR-526b-3p, hsa-miR-541-3p, hsa-miR-548ae-3p, hsa-miR-548ah-3p, hsa-miR-548ah-5p, hsa-miR-548aj-3p,
hsa-miR-548am-3p, hsa-miR-548aq-3p, hsa-miR-548c-3p, hsa-miR-548j-3p, hsa-miR-548s, hsa-miR-548x-3p, hsa-miR-550a-3-5p, hsa-miR-550a-5p, hsa-miR-5582-3p, hsa-miR-5586-3p, hsa-miR-5590-3p, hsa-miR-562, hsa-miR-5690, hsa-miR-5694, hsa-miR-5697, hsa-miR-588, hsa-miR-590-3p, hsa-miR-6086, hsa-miR-6089, hsa-miR-612, hsa-miR-6131, hsa-miR-622, hsa-miR-6499-3p, hsa-miR-650, hsa-miR-6500-3p,
hsa-miR-6503-3p, hsa-miR-6511a-5p, hsa-miR-6512-3p, hsa-miR-6513-5p, hsa-miR-6514-3p, hsa-miR-6516-5p, hsa-miR-654-5p, hsa-miR-660-3p, hsa-miR-661, hsa-miR-665, hsa-miR-6720-5p, hsa-miR-6731-5p, hsa-miR-6741-5p, hsa-miR-6742-3p, hsa-miR-6746-5p, hsa-miR-6748-5p, hsa-miR-6769a-5p, hsa-miR-6769b-5p, hsa-miR-6776-5p, hsa-miR-6778-3p, hsa-miR-6779-5p, hsa-miR-6780a-5p, hsa-miR-6783-3p, hsa-miR-6785-5p, hsa-miR-6788-5p,
hsa-miR-6790-3p, hsa-miR-6791-3p, hsa-miR-6799-5p, hsa-miR-6807-3p, hsa-miR-6807-5p, hsa-miR-6808-5p, hsa-miR-6811-3p, hsa-miR-6821-3p, hsa-miR-6829-3p, hsa-miR-6838-5p, hsa-miR-6843-3p, hsa-miR-6848-3p, hsa-miR-6849-3p, hsa-miR-6852-5p, hsa-miR-6860, hsa-miR-6861-5p, hsa-miR-6875-3p, hsa-miR-6883-5p, hsa-miR-6884-5p, hsa-miR-6890-3p, hsa-miR-6893-5p, hsa-miR-7106-5p, hsa-miR-7107-5p, hsa-miR-7151-3p, hsa-miR-7158-5p,
hsa-miR-7160-5p, hsa-miR-766-3p, hsa-miR-7703, hsa-miR-7849-3p, hsa-miR-7977, hsa-miR-8055, hsa-miR-8073, hsa-miR-8085, hsa-miR-876-3p, hsa-miR-887-5p, hsa-miR-890, hsa-miR-892c-5p, hsa-miR-922, hsa-miR-92a-2-5p, hsa-miR-92a-3p, hsa-miR-93-5p, hsa-miR-939-3p, hsa-miR-940

microRNA set: HAUS complex (GO:0070652)
